Organism: Homo sapiens
Source: Enrichr library Jensen TISSUES
Set type: genes or proteins expressed in a tissue or cell type
Resource: http://tissues.jensenlab.org/

Genes (29):
- AQP5 (aquaporin 5)
- AVPR2 (arginine vasopressin receptor 2)
- C1orf210 (chromosome 1 open reading frame 210)
- CAMP (cathelicidin antimicrobial peptide)
- CEACAM5 (CEA cell adhesion molecule 5)
- CFTR (CF transmembrane conductance regulator)
- CLEC2A (C-type lectin domain family 2 member A)
- COX5A (cytochrome c oxidase subunit 5A)
- DCD (dermcidin)
- DPF2 (double PHD fingers 2)
- EDAR (ectodysplasin A receptor)
- EDARADD (EDAR associated via death domain)
- FMO3 (flavin containing dimethylaniline monoxygenase 3)
- FRMD6 (FERM domain containing 6)
- MGAM (maltase-glucoamylase)
- MLX (MAX dimerization protein MLX)
- NAA50 (N-alpha-acetyltransferase 50, NatE catalytic subunit)
- PIP (prolactin induced protein)
- PMCH (pro-melanin concentrating hormone)
- REN (renin)
- SCNN1G (sodium channel epithelial 1 subunit gamma)
- SGO1 (shugoshin 1)
- SLC4A4 (solute carrier family 4 member 4)
- SLC4A8 (solute carrier family 4 member 8)
- TES (testin LIM domain protein)
- TSKU (tsukushi, small leucine rich proteoglycan)
- TSPAN7 (tetraspanin 7)
- TTK (TTK protein kinase)
- XK (X-linked Kx blood group antigen, Kell and VPS13A binding protein)

Gene set: Sweat
